Compounds and their targets, DGIdb
Organism: Homo sapiens
Each line gives the genes, then the name.

CEACAM5 (TTD) -> CAP1-6D
CEACAM5 (TTD) -> Labetuzumab I-131
CEACAM5 (TTD) -> MONOCLONAL ANTIBODY 3H1 ANTI-IDIOTYPE VACCINE
CEACAM5 (TTD) -> AMG 211
CEACAM5 (TTD) -> GI-6207
CEACAM5 (TTD) -> ANTI-CEA CAR T CELLS
CEACAM5 (TTD) -> CARCINOEMBRYONIC ANTIGEN PEPTIDE 1-6D VIRUS-LIKE REPLICON PARTICLES VACCINE
CEACAM5 (TTD) -> 123-Iodine-labeled MFE-23
CEACAM5 (TTD); MAGEA3 (TTD) -> IDM-2101
CEACAM5 (TdgClinicalTrial) -> ANTI-CEA/ANTI-HSG BISPECIFIC MONOCLONAL ANTIBODY TF2
CEACAM5 (TdgClinicalTrial); MUC1 (TdgClinicalTrial) -> CEA/MUC-1/VF/TRICOM
CEACAM5 (antibody, binder; ChEMBL, GuideToPharmacology) -> LABETUZUMAB GOVITECAN
CEACAM5 (antibody, other/unknown; ChEMBL, GuideToPharmacology) -> LABETUZUMAB
CEACAM5 (binder; ChEMBL) -> COL-1
CEACAM5 (binder; ChEMBL) -> T84.66
CEACAM5 (binder; ChEMBL) -> 90Y-CT84.66
CEACAM5 (binder; ChEMBL) -> YTTRIUM Y 90 LABETUZUMAB
CEBPA (CIViC); WDR5 (inhibitor; GuideToPharmacology) -> OICR-9429
CECR2 (inhibitor; GuideToPharmacology) -> NVS-1
CECR2 (inhibitor; GuideToPharmacology); CREBBP (inhibitor; GuideToPharmacology); BRD9 (inhibitor; GuideToPharmacology) -> COMPOUND 50 [PMID: 24313754]
CEL (TTD) -> BUCELIPASE ALFA
CEL (TdgClinicalTrial) -> BILE SALT STIMULATED LIPASE
CELA1 (TTD); ELANE (inhibitor; ChEMBL, DTC, GuideToPharmacology, TTD, TdgClinicalTrial) -> SIVELESTAT
CENPE (inhibitor; TALC) -> GSK-923295
CERK (inhibitor; GuideToPharmacology) -> NVP 231
CES1 (PharmGKB) -> 2-oxo-clopidogrel
CES1 (TTD) -> HL-004
CES1 (TTD) -> ELDACIMIBE
CES1 (inhibitor; GuideToPharmacology, TTD) -> GR148672X
CETP (TTD) -> AMG 899
CETP (TTD) -> BAY-60-5521
CETP (TTD) -> JTT-302
CETP (TTD) -> BAY-38-1315
CETP (inhibitor; ChEMBL) -> ROCACETRAPIB
CETP (inhibitor; ChEMBL, GuideToPharmacology, TTD) -> EVACETRAPIB
CETP (inhibitor; ChEMBL, GuideToPharmacology, TTD) -> OBICETRAPIB
CETP (inhibitor; ChEMBL, GuideToPharmacology, TTD); ADCY9 (PharmGKB) -> DALCETRAPIB
CETP (inhibitor; ChEMBL, GuideToPharmacology, TTD, TdgClinicalTrial) -> ANACETRAPIB
CETP (inhibitor; ChEMBL, TdgClinicalTrial) -> TORCETRAPIB
CETP (inhibitor; GuideToPharmacology) -> MK-8262
